GO term: inner plaque of mitotic spindle pole body
Species: Aspergillus nidulans FGSC A4
Database: Gene Ontology annotations
Description: One of three laminate structures that form the mitotic spindle pole body; the inner plaque is in the nucleus.
Identifier: GO:0061497
Parent terms: is a inner plaque of spindle pole body; part of mitotic spindle pole body
Aspect: cellular component
Evidence codes: IEA electronic annotation

Genes annotated directly (3):
- ANIA_04867 (protein gcpC): is active in, IEA
- ANIA_05873 (protein gcpB): is active in, IEA
- mipA: is active in, IEA
